synchronous second division early emb
Caenorhabditis elegans, WormBase phenotype annotations

AB and P1 divide synchronously.

Identifier: WBPhenotype:0001123
Parent terms: is a relative cell cycle timing defective early emb

Genes whose perturbation gives this phenotype (19):
- air-1 (Aurora kinase): (RNAi) WBPaper00005599; (RNAi) WBPaper00003325
- gpr-1 (G-protein regulator 1): (RNAi) WBPaper00005599
- par-1 (Serine/threonine-protein kinase par-1): (allele) WBPaper00035176
- rsa-1 (Serine/threonine-protein phosphatase 2A regulatory subunit rsa-1): (RNAi) WBPaper00005599
- math-33 (Ubiquitin carboxyl-terminal hydrolase 7): (allele) WBPaper00041782
- puf-3 (PUM-HD domain-containing protein): (RNAi) WBPaper00005599
- par-5 (14-3-3 domain-containing protein;14-3-3-like protein 1): (allele) WBPaper00005079
- cyp-31A2 (CYtochrome P450 family): (RNAi) WBPaper00005599
- lrr-1 (PIF1/LRR1 pleckstrin homology domain-containing protein): (RNAi) WBPaper00005599
- gpr-2 (G-protein regulator 2): (RNAi) WBPaper00005599
- taf-5 (Transcription initiation factor TFIID subunit 5): (RNAi) WBPaper00005599
- mex-6 (Zinc finger protein mex-6): (RNAi) WBPaper00005599
- K07C11.11 (ncRNA): (RNAi) WBPaper00005599
- lin-5 (Spindle apparatus protein lin-5): (RNAi) WBPaper00005599
- hel-1 (Spliceosome RNA helicase DDX39B homolog): (RNAi) WBPaper00005599
- cye-1 (G1/S-specific cyclin-E): (RNAi) WBPaper00005599
- npp-1 (Nucleoporin Nup54 alpha-helical domain-containing protein): (RNAi) WBPaper00005599
- zyg-11 (Early embryogenesis protein zyg-11): (RNAi) WBPaper00005599
- atad-3 (ATPase family AAA domain-containing protein 3): (RNAi) WBPaper00005599
